Gene set: hsa-miR-3196
Species: Homo sapiens
Database: Harmonizome dataset TargetScan Predicted Nonconserved microRNA Targets
Link: http://www.targetscan.org/cgi-bin/targetscan/vert_70/targetscan.cgi?mirg=hsa-miR-3196
Set type: microRNA
Association: target gene-microRNA associations predicted using nonconserved miRNA seed sequences
Measurement: association by computational motif search

Genes (239):
HS3ST3A1, ZNF740, LGI3, BCAM, FMNL3, FGD5, CLEC4E, RCN3, INO80D, ANKRD65, LMTK1, ADCY7, SLC27A4, HCST, TRIM48, BZW2, ZBTB32, C10orf90, ANOS1, OST4, PHB2, ST6GALNAC4, ATP5F1D, ANKS1B, HEYL,
LATS1, POLR2E, ZNF787, KMT5A, PIGZ, SSH3, ZDHHC1, LRRC15, XPO6, MAPK15, SLC25A1, OGG1, INA, MAL, SPECC1L, CABP1, NPTX2, FAIM2, ESPN, GOLGA6L6, SCYL1, KLK9, ST3GAL3, GOLGA6L1, H2AX,
NRG2, SLC34A3, NGFR, DEFB118, FZD2, TNFAIP1, KRT17, SPATA2L, SOD3, SFRP5, IFIT5, S1PR2, BICDL2, CDH23, YIF1B, MRGBP, SPPL2B, ZSCAN18, CCDC102A, PITX3, ACSF3, MEIS1, CDC123, PPFIA3, IL18BP,
NUDT4, QSOX2, RDM1, AP1B1, CCDC57, FAM43A, IGFBP6, ATP1A3, CLEC2L, PLXNA3, C19orf47, PPP5C, ARHGDIA, OTUB1, HIP1R, C1RL, HR, DACT2, TRIM31, GAS1, SOBP, FOXP3, SOX10, ARHGAP1, ZCCHC3,
ARFRP1, BBC3, EEF1A2, SRF, KLHL17, DNAJC5, MAPKBP1, GATAD2A, TUBA8, EFNA2, RAB3A, IL16, HSPB7, VSTM2L, CABP7, CPSF7, PDLIM2, SPG7, PPM1F, AKT1S1, LFNG, HNF4A, CHRNA4, REEP2, ALOX15B,
MAP4K2, ZNF653, ZFP3, STRN4, REM2, MARK2, CIB2, RIPK1, MNX1, CARD11, APOE, MYOD1, AP2A2, ABCA3, PAK4, C19orf44, ZNF362, TEKTL1, LRRC4B, ANTXR1, MAF, SMPD3, PIP5K1C, SOST, CDC42EP1,
ADAMTS10, SIX6, PRRT1, STX1A, TCF4, MMRN1, PRR12, FIZ1, ERVFRD-1, DLGAP3, FBXL16, NSD2, PTPRS, XRRA1, H2BC21, MSX2, TLR6, C1QL4, ZNF865, FAM117A, SPATA33, ACE, CCND1, TSPAN9, TBC1D13,
CYCS, DUSP8, ELAVL3, REXO1, UBN1, HELZ2, TMEM63C, HDAC10, GRIK5, MAD2L2, EXOC7, EFNA5, MAPRE3, MED24, NRGN, SLITRK1, TKT, FLNB, COL5A1, PIK3C2B, LIN28A, FOXRED2, CASZ1, HOXC11, ZNF275,
SYT7, CEP170B, DDIT4, OTX1, DPF1, N4BP3, TMEM121, PCGF3, ZMIZ2, DDR1, BAHCC1, SORCS2, KCNQ4, C10orf105, FKBP9, LINGO1, HDAC11, PWWP2A, NFIA, VPS37B, HOXB9, ISLR2, CNN2, CACNG8, SLC35E1,
CRTC1, RFT1, PLEC, MAN1C1, CCDC33, GFAP, IL17REL, FNDC10, STAC2, SFXN3, PNPO, SLC41A1, NUP50, SMAD3
